# NAD(P)HX epimerase deficiency ORPHA:555407

Organism: Homo sapiens
Source: Enrichr library Orphanet Augmented 2021
Set type: genes associated with a disease
Resource: http://www.orphadata.org/

Genes (101):
- AHCY (adenosylhomocysteinase)
- ALG3 (ALG3 alpha-1,3- mannosyltransferase)
- APRT (adenine phosphoribosyltransferase)
- ATP5MC1 (ATP synthase membrane subunit c locus 1)
- ATP5MF (ATP synthase membrane subunit f)
- C1QBP (complement C1q binding protein)
- CCDC51 (coiled-coil domain containing 51)
- CISD3 (CDGSH iron sulfur domain 3)
- COA3 (cytochrome c oxidase assembly factor 3)
- COA4 (cytochrome c oxidase assembly factor 4 homolog)
- COPS6 (COP9 signalosome subunit 6)
- COX8A (cytochrome c oxidase subunit 8A)
- CUTA (cutA divalent cation tolerance homolog)
- CYC1 (cytochrome c1)
- DCTPP1 (dCTP pyrophosphatase 1)
- DCXR (dicarbonyl and L-xylulose reductase)
- DNPH1 (2'-deoxynucleoside 5'-phosphate N-hydrolase 1)
- ECHS1 (enoyl-CoA hydratase, short chain 1)
- ECI1 (enoyl-CoA delta isomerase 1)
- EIF3I (eukaryotic translation initiation factor 3 subunit I)
- ERAL1 (Era like 12S mitochondrial rRNA chaperone 1)
- EXOSC5 (exosome component 5)
- FARSA (phenylalanyl-tRNA synthetase subunit alpha)
- FDX2 (ferredoxin 2)
- HAX1 (HCLS1 associated protein X-1)
- HINT2 (histidine triad nucleotide binding protein 2)
- HSD17B10 (hydroxysteroid 17-beta dehydrogenase 10)
- HSPBP1 (HSPA (Hsp70) binding protein 1)
- IFRD2 (interferon related developmental regulator 2)
- IMP4 (IMP U3 small nucleolar ribonucleoprotein 4)
- JMJD4 (jumonji domain containing 4)
- LAGE3 (L antigen family member 3)
- LSM4 (LSM4 homolog, U6 small nuclear RNA and mRNA degradation associated)
- MCAT (malonyl-CoA-acyl carrier protein transacylase)
- MDH2 (malate dehydrogenase 2)
- METTL26 (methyltransferase like 26)
- MRPL11 (mitochondrial ribosomal protein L11)
- MRPL12 (mitochondrial ribosomal protein L12)
- MRPL14 (mitochondrial ribosomal protein L14)
- MRPL17 (mitochondrial ribosomal protein L17)
- MRPL2 (mitochondrial ribosomal protein L2)
- MRPL21 (mitochondrial ribosomal protein L21)
- MRPL24 (mitochondrial ribosomal protein L24)
- MRPL36 (mitochondrial ribosomal protein L36)
- MRPL37 (mitochondrial ribosomal protein L37)
- MRPL38 (mitochondrial ribosomal protein L38)
- MRPL43 (mitochondrial ribosomal protein L43)
- MRPL51 (mitochondrial ribosomal protein L51)
- MRPL58 (mitochondrial ribosomal protein L58)
- MRPL9 (mitochondrial ribosomal protein L9)
- MRPS12 (mitochondrial ribosomal protein S12)
- MRPS2 (mitochondrial ribosomal protein S2)
- MRPS24 (mitochondrial ribosomal protein S24)
- MRPS26 (mitochondrial ribosomal protein S26)
- MRPS34 (mitochondrial ribosomal protein S34)
- MRPS7 (mitochondrial ribosomal protein S7)
- NAA10 (N-alpha-acetyltransferase 10, NatA catalytic subunit)
- NAXE (NAD(P)HX epimerase)
- NDUFA8 (NADH:ubiquinone oxidoreductase subunit A8)
- NDUFAB1 (NADH:ubiquinone oxidoreductase subunit AB1)
- NDUFB10 (NADH:ubiquinone oxidoreductase subunit B10)
- NDUFB11 (NADH:ubiquinone oxidoreductase subunit B11)
- NDUFS3 (NADH:ubiquinone oxidoreductase core subunit S3)
- NDUFS8 (NADH:ubiquinone oxidoreductase core subunit S8)
- NHP2 (NHP2 ribonucleoprotein)
- NME2 (NME/NM23 nucleoside diphosphate kinase 2)
- NTHL1 (nth like DNA glycosylase 1)
- NTMT1 (N-terminal Xaa-Pro-Lys N-methyltransferase 1)
- PEMT (phosphatidylethanolamine N-methyltransferase)
- PHB1 (prohibitin 1)
- PHPT1 (phosphohistidine phosphatase 1)
- POLD2 (DNA polymerase delta 2, accessory subunit)
- POLDIP2 (DNA polymerase delta interacting protein 2)
- POLR2I (RNA polymerase II subunit I)
- POP7 (POP7 ribonuclease P/MRP subunit)
- PSMB4 (proteasome 20S subunit beta 4)
- PSMB5 (proteasome 20S subunit beta 5)
- PSMB6 (proteasome 20S subunit beta 6)
- PSMC3 (proteasome 26S subunit, ATPase 3)
- PSMD8 (proteasome 26S subunit, non-ATPase 8)
- RITA1 (RBPJ interacting and tubulin associated 1)
- ROMO1 (reactive oxygen species modulator 1)
- RPL8 (ribosomal protein L8)
- RRP9 (ribosomal RNA processing 9, U3 small nucleolar RNA binding protein)
- SCAMP3 (secretory carrier membrane protein 3)
- SLC33A2 (solute carrier family 33 member 2)
- SNRNP25 (small nuclear ribonucleoprotein U11/U12 subunit 25)
- SNRPC (small nuclear ribonucleoprotein polypeptide C)
- SNRPD2 (small nuclear ribonucleoprotein D2 polypeptide)
- STOML2 (stomatin like 2)
- STRA13
- TIMM13 (translocase of inner mitochondrial membrane 13)
- TMEM147 (transmembrane protein 147)
- TMEM161A (transmembrane protein 161A)
- TRMT112 (tRNA methyltransferase activator subunit 11-2)
- TUFM (Tu translation elongation factor, mitochondrial)
- UQCRC1 (ubiquinol-cytochrome c reductase core protein 1)
- UQCRQ (ubiquinol-cytochrome c reductase complex III subunit VII)
- WDR18 (WD repeat domain 18)
- YIF1A (Yip1 interacting factor homolog A, membrane trafficking protein)
- ZNF593 (zinc finger protein 593)
